Lepus othus: curated Gene Ontology annotations
Source: UniProt-GOA
Evidence codes: ISS sequence or structural similarity

mitochondrial inner membrane (cellular component, GO:0005743)
- MT-CYB (Cytochrome b): located in, ISS
